ARL17A (Homo sapiens): relations recorded in curated interaction databases

ARL17A interacts with C3orf52 (BioGRID) [PMID 33961781]; CX3CL1 (BioGRID) [PMID 33961781]; DDX39A (BioGRID) [PMID 32393512]; FTL (BioGRID) [PMID 33961781]; GGT7 (BioGRID) [PMID 33961781]; HNF1A (BIND) [PMID 14988562]; HNF4A (BIND) [PMID 14988562]; KCNA2 (BioGRID) [PMID 33961781]; KCNE3 (BioGRID) [PMID 33961781]; LHFPL2 (BioGRID) [PMID 33961781]; MICB (BioGRID) [PMID 33961781]; PCDH10 (BioGRID) [PMID 33961781]; PIPSL (BioGRID) [PMID 33961781]; RNF149 (BioGRID) [PMID 33961781]; RNF19B (IntAct/BioGRID) [PMID 28514442]; SLC31A1 (BioGRID) [PMID 33961781]; TMEM74 (BioGRID) [PMID 33961781]; TSPAN3 (BioGRID) [PMID 26186194, 33961781].